Organism: Homo sapiens
Source: Human Phenotype Ontology gene annotations

Genes with this phenotype in their diseases (2):
- TSHR (thyroid stimulating hormone receptor): Hypothyroidism due to TSH receptor mutations (ORPHA:90673, occasional)
- ZNF699 (zinc finger protein 699): DEGCAGS syndrome (OMIM:619488, 1/13)

Further genes annotated to more specific terms (57):
- MECP2 (methyl-CpG binding protein 2)
- ASPA (aspartoacylase)
- NIPBL (NIPBL cohesin loading factor)
- SIM1 (SIM bHLH transcription factor 1)
- ATP5F1A (ATP synthase F1 subunit alpha)
- CHRNA1 (cholinergic receptor nicotinic alpha 1 subunit)
- GGPS1 (geranylgeranyl diphosphate synthase 1)
- KMT2D (lysine methyltransferase 2D)
- IGHMBP2 (immunoglobulin mu DNA binding protein 2)
- FKTN (fukutin)
- ABAT (4-aminobutyrate aminotransferase)
- NDUFS8 (NADH:ubiquinone oxidoreductase core subunit S8)
- PNPO (pyridoxamine 5'-phosphate oxidase)
- VPS13B (vacuolar protein sorting 13 homolog B)
- DST (dystonin)
- TPM3 (tropomyosin 3)
- LAMB2 (laminin subunit beta 2)
- MUSK (muscle associated receptor tyrosine kinase)
- LAMA2 (laminin subunit alpha 2)
- PPP1R21 (protein phosphatase 1 regulatory subunit 21)
- ATRX (ATRX chromatin remodeler)
- KDM6A (lysine demethylase 6A)
- VARS1 (valyl-tRNA synthetase 1)
- PEX19 (peroxisomal biogenesis factor 19)
- PEX1 (peroxisomal biogenesis factor 1)
- SYT2 (synaptotagmin 2)
- IFT56 (intraflagellar transport 56)
- LAMA3 (laminin subunit alpha 3)
- EXOSC9 (exosome component 9)
- TRIP4 (thyroid hormone receptor interactor 4)
- OPA1 (OPA1 mitochondrial dynamin like GTPase)
- RYR1 (ryanodine receptor 1)
- TSPYL1 (TSPY like 1)
- GFPT1 (glutamine--fructose-6-phosphate transaminase 1)
- CRYAB (crystallin alpha B)
- LYRM4 (LYR motif containing 4)
- FTO (FTO alpha-ketoglutarate dependent dioxygenase)
- ALPL (alkaline phosphatase, biomineralization associated)
- CTNND2 (catenin delta 2)
- COL13A1 (collagen type XIII alpha 1 chain)
- RAPSN (receptor associated protein of the synapse)
- CHAT (choline O-acetyltransferase)
- ASAH1 (N-acylsphingosine amidohydrolase 1)
- CHRND (cholinergic receptor nicotinic delta subunit)
- CHRNE (cholinergic receptor nicotinic epsilon subunit)
- COLQ (collagen like tail subunit of asymmetric acetylcholinesterase)
- HACD1 (3-hydroxyacyl-CoA dehydratase 1)
- FIG4 (FIG4 phosphoinositide 5-phosphatase)
- UBA1 (ubiquitin like modifier activating enzyme 1)
- ATP1A3 (ATPase Na+/K+ transporting subunit alpha 3)
- SNRPN (small nuclear ribonucleoprotein polypeptide N)
- SEMA5A (semaphorin 5A)
- AK2 (adenylate kinase 2)
- MAGEL2 (MAGE family member L2)
- COQ9 (coenzyme Q9)
- MPV17 (mitochondrial inner membrane protein MPV17)
- SCN4A (sodium voltage-gated channel alpha subunit 4)

Phenotype: Abnormal cry
Any anomaly of the vocalizing of an infant's crying, i.e.,the typically loud voice production that is accompanied by tears and agitation.
Identifier: HP:0025429
Parent terms: is a Abnormality of the voice
Child terms with annotated genes: Weak cry (47); High-pitched cry (7); Staccato cry (1); Cat cry (3)
